dentin dysplasia
Xenopus tropicalis, Alliance of Genome Resources disease annotations

A teeth hard tissue disease characterized by presence of normal enamel but atypical dentin with abnormal pulpal morphology.

Identifier: DOID:701
Synonyms: anomalous dysplasia of dentin; dentinal dysplasia; dentin dysplasias
Parent terms: is a teeth hard tissue disease; is a Tooth Abnormalities
Child terms with annotated genes: dentin dysplasia type IB (1); dentin dysplasia type IC (2)
Evidence codes: IEA electronic annotation

Associated genes (2):
- LOC100493548 (protein SSUH2 homolog): implicated via orthology, IEA based on Ssu2 (Mmu)
- ssuh2 (ssu-2 homolog): implicated via orthology, IEA based on Ssu2 (Mmu)

Further genes annotated to more specific terms (1):
vps4b
